communication disorder
Drosophila melanogaster, Alliance of Genome Resources disease annotations

A specific developmental disorder that involves specific developmental disorders of speech and language.

Identifier: DOID:2033
Synonyms: Acquired Communication Disorder; acquired communication disorders; Childhood Communication Disorder; childhood communication disorders; Communication Disabilities; Communication Disability
Parent terms: is a specific developmental disorder; is a Neurobehavioral Manifestations; is a Neurodevelopmental Disorders
Child terms with annotated genes: agnosia (22); learning disability (10); speech disorder (15); language disorder (26)
Evidence codes: IEA electronic annotation

Associated genes (2):
- pic (piccolo): implicated via orthology, IEA based on DDB1 (Hsa)
- ND-B14.7 (NADH dehydrogenase (ubiquinone) B14.7 subunit): implicated via orthology, IEA based on NDUFA11 (Hsa)

Further genes annotated to more specific terms (64):
- 14-3-3zeta (14-3-3zeta)
- ago (archipelago)
- AIF (Apoptosis inducing factor)
- Aptx (aprataxin)
- Arpc4 (Actin-related protein 2/3 complex, subunit 4)
- Ca-alpha1D (Ca[2+]-channel protein alpha[[1]] subunit D)
- Ca-alpha1T (Ca[2+]-channel protein alpha[[1]] subunit T)
- CCT3 (Chaperonin containing TCP1 subunit 3)
- CG13001 (uncharacterized protein)
- CG15014 (uncharacterized protein)
- CG17528 (uncharacterized protein)
- CG2246 (uncharacterized protein)
- CG34132 (uncharacterized protein)
- CG3857 (uncharacterized protein)
- CG42271 (uncharacterized protein)
- CG42302 (uncharacterized protein)
- Chd3 (Chd3)
- dare (defective in the avoidance of repellents)
- dati (datilografo)
- dia (diaphanous)
- Dnaaf4 (Dynein axonemal assembly factor 4)
- Dop2R (Dopamine 2-like receptor)
- Dscam1 (Down syndrome cell adhesion molecule 1)
- Dscam2 (Down syndrome cell adhesion molecule 2)
- Dscam3 (Down syndrome cell adhesion molecule 3)
- Dscam4 (Down syndrome cell adhesion molecule 4)
- eEF1delta (eukaryotic translation elongation factor 1 delta)
- fne (found in neurons)
- FoxP (Forkhead box P)
- GABA-B-R1 (metabotropic GABA-B receptor subtype 1)
- Galphai (G protein alpha subunit i)
- GluRIA (Glutamate receptor IA)
- GluRIB (Glutamate receptor IB)
- gw (gawky)
- HisT (Histamine transporter)
- Hrd3 (HMG-coA reductase degradation 3)
- hth (homothorax)
- key (kenny)
- MED16 (Mediator complex subunit 16)
- Mef2 (Myocyte enhancer factor 2)
- mfr (misfire)
- Mi-2 (Mi-2)
- mute (muscle wasted)
- Not1 (Not1)
- Nrx-IV (Neurexin IV)
- Orai (orai)
- PNKP (Polynucleotide kinase 3'-phosphatase)
- PolG1 (DNA polymerase gamma subunit 1)
- Prps (Phosphoribosyl pyrophosphate synthetase)
- Rab3-GEF (Rab3 GDP-GTP exchange factor)
- rols (rolling pebbles)
- SerT (Serotonin transporter)
- Set1 (SET domain containing 1)
- Setx (Senataxin)
- sick (sickie)
- sif (still life)
- Stim (Stromal interaction molecule)
- Syn (Synapsin)
- Taf8 (TBP-associated factor 8)
- Tim13 (Tim13)
- Tim8 (Tim8)
- Tmem43 (Transmembrane protein 43)
- Tnpo (Transportin)
- Ube4A (Ubiquitination factor E4A)
